Disease: phosphoribosylpyrophosphate synthetase superactivity
Species: Saccharomyces cerevisiae S288C
Database: Alliance of Genome Resources disease annotations
Description: An inherited metabolic disorder characterized by increased synthesis of phosphoribosylpyrophosphate resulting in increased production of uric acid and purine that has material basis in X-linked recessive inheritance of mutations in PRPS1 on Xq22.3 that result in increased activity of the gene. The mild form of the disease has late-juvenile or early adult onset while the more severe form has infantile or early-childhood onset.
Identifier: DOID:0111260
Synonyms: gout, PRPS-related; PRPP synthetase superactivity; PRPS1 superactivity
Parent terms: is a X-linked recessive disease; is a purine-pyrimidine metabolic disorder
Evidence codes: IEA electronic annotation

Associated genes (3):
- PRS2 (ribose phosphate diphosphokinase subunit PRS2): implicated via orthology, IEA based on PRPS1 (Hsa)
- PRS3 (ribose phosphate diphosphokinase subunit PRS3): implicated via orthology, IEA based on PRPS1 (Hsa)
- PRS4 (ribose phosphate diphosphokinase subunit PRS4): implicated via orthology, IEA based on PRPS1 (Hsa)
